Organism: Homo sapiens
Source: GenCC gene-disease validity submissions

Genes (1):
- DCLRE1B (DNA cross-link repair 1B): limited (autosomal recessive, Ambry Genetics); limited (unknown, Labcorp Genetics (formerly Invitae)) PMID:20479256 PMID:35007328; strong (autosomal recessive, PanelApp Australia) PMID:20479256 PMID:21647296

Disease: dyskeratosis congenita, autosomal recessive 8
Identifier: MONDO:0859319
